cutaneous B-cell non-Hodgkin lymphoma
Homo sapiens, DisGeNET, all sources

UMLS: C1511566
Class: Neoplastic Process

Score below 0.1, mostly text-mined (16):
- BCL2 (BCL2 apoptosis regulator)
- JUNB (JunB proto-oncogene, AP-1 transcription factor subunit)
- ANGPT2 (angiopoietin 2)
- APOE (apolipoprotein E)
- MS4A1 (membrane spanning 4-domains A1)
- CD34 (CD34 molecule)
- CDKN2A (cyclin dependent kinase inhibitor 2A)
- IGH (immunoglobulin heavy locus)
- PEBP1 (phosphatidylethanolamine binding protein 1)
- TEK (TEK receptor tyrosine kinase)
- IGHV3-69-1 (immunoglobulin heavy variable 3-69-1 (pseudogene))
- IGHV3-52 (immunoglobulin heavy variable 3-52 (pseudogene))
- IGK (immunoglobulin kappa locus)
- KRT20 (keratin 20)
- LOC102723407 (immunoglobulin heavy variable 4-38-2-like)
- LOC102724971 (putative V-set and immunoglobulin domain-containing-like protein IGHV4OR15-8)
